Organism: Homo sapiens
Source: Harmonizome dataset TargetScan Predicted Conserved microRNA Targets
Set type: microRNA
Association: target gene-microRNA associations predicted using conserved miRNA seed sequences
Measurement: association by computational motif search

Genes (216):
SLC1A1, ENTREP2, STAT3, ACVR1B, USP15, RNF222, ZBTB35, ANP32E, CHP1, POPDC1, IL13RA1, CEPT1, PTPRN2, RPS6KA3, ZNF770, MYO1C, COL4A1, PHLDB2, CCDC88A, HPSE, ZNF81, COXFA4, PTEN, STAM, SP5,
RBM39, MIGA1, LMO3, GPBP1L1, NSMAF, FXR1, HOOK3, RAP1A, STYX, SORCS1, RETREG1, ASAP1, HOXB7, SENP6, ZBTB10, TAF4, CHM, VCF1, ANKRD44, FRAT2, KRAS, SENP1, CHORDC1, DSC3, SH3BGRL2,
POU2F1, MAPK6, PRR12, LMTK2, CPNE8, KMT2A, FRAT1, RORB, PPP1R3A, WDR26, UBAP2L, ZFHX4, FAM76B, LNPK, UACA, CYTH3, CCNY, EPN2, THSD4, UBN1, DNAJC25, JAK2, HMGA2, ANKS1B, NTRK3,
ARID4A, CRIM1, ESRP2, PIP4K2A, GPATCH8, PCGF2, SNX16, ATP6V0A2, THTPA, HNRNPH2, PGAP1, LDLRAD3, TENT4B, CYBRD1, TOR1AIP1, STEAP4, NUP50, RPL36A-HNRNPH2, VANGL2, BCL11A, NXPE3, GRIP1, NAA50, NDEL1, CSAD,
CHMP5, SSBP2, SYT1, CBFA2T2, ACSL3, ZNF362, SYNCRIP, KIAA1191, TGFBR2, DUSP16, ZNF292, INSIG1, ARHGAP29, PDE10A, CNOT2, TSPAN3, SVEP1, ZRANB1, ATXN2, CBL, PTPN3, GID8, YAF2, KHDRBS2, ERBIN,
ACTN1, FNIP1, LARP4, PIK3C2B, ATP2B4, EPB41, RBM18, KIAA0408, CD28, TRIM33, ENAH, OSBPL8, MSL1, ESR1, IPO9, SMARCC1, CD2AP, NR2F2, SLC49A4, LHFPL3, MED15, MSRB3, XYLT1, EML1, FRMPD4,
CPEB3, RNF41, TRAF3, TENT5C, RGS3, SCARA3, IQGAP1, EDNRA, ADO, MARCKS, MAPK14, CREBBP, SAMD4A, XIAP, RNF24, MSL2, GSK3B, MLLT1, CAMK2G, TRAK2, HLF, ATG7, HAPLN1, APPL1, SPTBN1,
APBB2, HTR2C, UBE2G2, MOB1B, DNAJC21, KLF12, SP1, AAK1, TRPS1, RAB22A, SPRED1, FADS1, CREB1, RBFOX2, MIB1, FBXO45, EIF4E3, TET3, PXMP4, CBX5, UHMK1, ZNF704, C1GALT1, SOCS4, RAB3B,
ZNF652, PCDH11X, MKLN1, TMEM127, PAG1, MTCL3, PCDH11Y, LUZP1, TCF4, ATXN1, LRRC58, KLF13, RUNX1T1, OPHN1, PPM1E, EAF1

Set: hsa-miR-337-3p
Link: http://www.targetscan.org/cgi-bin/targetscan/vert_70/targetscan.cgi?mirg=hsa-miR-337-3p
